# NORDIHYDROGUAIARETIC ACID TTD 00009719

Organism: Homo sapiens
Source: Enrichr library DSigDB
Set type: genes related to a drug: targets, kinase assay hits, perturbation signatures and literature links
Resource: http://tanlab.ucdenver.edu/DSigDB/DSigDBv1.0/

Genes (42):
KDM4E, FEN1, NFKB1, IL1B, TP53, CYP2D6, CYP2C9, HSP90AA1, AR, POLH, RECQL, GLA, ALDH1A1, HSPB1, YWHAG, MPHOSPH8, POLI, CYP3A4, TDP1, HPGD, GFER, HSD17B10, POLB, ESR1, PLA2G7,
WRN, POLK, CYP2C19, ALOX5, GSTO1, KDM4A, BCL2L1, ESR2, THPO, MAPT, CBX1, HSP90AB1, ALOX15B, ACAT1, ALOX15, EHMT2, GMNN
